# MP_ABNORMAL_CEREBRAL_AQUEDUCT_MORPHOLOGY

Organism: Mus musculus
Source: MSigDB 2026.2.Mm, Mammalian Phenotype Ontology

any structural anomaly of the channel in the mesencephalon that connects the third and fourth ventricles

Members (27):
Bicd2, Ccdc85c, Cfap206, Dlg5, Dscam, Erbb3, Foxc1, Gli3, Hnrnph2, Htt, Hydin, Katnip, Kdm2b, L1cam, Mks1, Myh10, Myo9a, Napa, Nek1, Npas3, Rfx4, Rnd3, Smarcb1, Sptan1, Trim71,
Uchl5, Ulk4

Exact source: MP:0005537
